Organism: Homo sapiens
Source: Harmonizome dataset CCLE Cell Line Gene Expression Profiles
Set type: cell line
Association: gene-cell line associations by differential expression of gene across cell lines
Measurement: gene expression by microarray

High expression (369):
RIOX1, LOC100507316, TEDC1, CCDC85C, ANKRD9, ZNF839, IFI27L1, ACTL8, TECPR2, AGTRAP, ALKBH1, MTHFD1, CINP, ACOT4, SLC12A7, INSL3, PGLS, COQ6, TTLL5, DYNC1H1, ACTR10, IRAK1, DHDH, GMPPA, MFF,
PACS2, NLRP12, CFAP184, SORBS3, FNDC4, MVB12A, ATP9B, GSDMD, CDA, COA8, NUDT14, BTBD6, ZFYVE26, KAZALD1, IFT43, LOC100507547, TEX36, BET1L, OOEP, COQ2, RTRAF, CCDC85B, WDR20, ATP5MJ, ADSS1,
CCNK, COASY, GAPDH, TRAV8-3, SLC35E1, POLM, NCF2, DHRS7, ABCA7, LRR1, AVPI1, SCRN2, APEX2, TRMT61A, WNT3, GSTZ1, FAM3A, CUTA, CCDC60, ZNF185, ZNF622, RAMP1, ZNF503-AS1, DRD3, LOC100507507,
PNPLA1, NICOL1, GRM5, SRA1, RP1L1, LPAR2, YIF1A, FAM167A, TNFAIP1, RTL8A, FBXW5, TAFAZZIN, RNF135, TALDO1, PPBP, TMCO4, TPRA1, F8, SIPA1L1, GET3, ADAM21, ELMO3, CDC42BPB, ADAMTS12, SERTAD1,
CDKL1, SLC39A4, SULT1A2, CHURC1, MOCOS, KXD1, BABAM1, LOC100130815, AP1S1, H2BC12, EVA1C, SLC33A2, DRC5, PTGR2, CCNQ, SMOX, SCAF1, HACL2, OCEL1, SH2D3A, MEPCE, LRRC43, STK16, ADAM15, DNASE1L1,
IFI27L2, H2BC7, HERC6, NOX5, DLST, NMRAL1, MROH6, COQ4, PAQR4, MRPL17, CFB, NAA10, ABHD14B, OIT3, WDR25, DENND1A, ZNF410, SLC25A28, HAGHL, IRS4, GLI4, NID2, NHLRC4, DUSP23, LOC285627,
CMC4, SHARPIN, SLC10A3, ENTPD3, CDH20, DHRS1, SLC22A1, LRRC72, PLEK2, TSNARE1, DNAAF2, LOC100507351, NINJ1, CDKN2A, EIF2B2, TRMT5, ATN1, SFTA1P, MGAT2, FIBP, C3, VPS9D1, CEP170B, PYGL, SH2D2A,
H1-2, MAP1S, SHKBP1, GBF1, XRCC3, LOC100505938, CABP5, RIC8A, MPL, LTBP4, KNDC1, SLC45A4, FCHO1, NFKBIL1, ATP6V1D, DDA1, FAM81B, LOC100506476, SLC35C1, ALPK3, STX5, TBC1D26, RPL10, STK32C, GSDMC,
PPP1R11, CCRL2, LOC100289092, RPL10L, CLMB, MZT2B, SIGMAR1, SIRT6, SIVA1, FCN3, TMEM92, SAMD10, SLC66A2, OLIG3, SMPDL3B, ALDH3B1, SLC2A4RG, ZNF579, RNASEH2A, PAK3, BLVRB, SLC6A18, MYPOP, CFAP126, RING1,
UBL4A, RPS6KB2, CHRNE, IFI6, UQCC3, KRT78, L1CAM, CAMK2N2, LINC00313, KLC1, ZFYVE21, C1orf122, SH2B1, ZNF837, ALDH16A1, AKIP1, STN1, AHSA1, IRF7, GPR78, KCNK15, WIZ, MBD1, TTC41P, KYAT1,
SERPINB3, PSTK, LINC00319, ADCK1, SMIM21, MAP3K9, VIPAS39, OBP2A, ENOX2, CD177, GCKR, LOC100506526, PML, NELFE, ADARB1, MTCH1, LOC100652999, C10orf71, LOC100506530, OSBPL5, PTRH1, ZDHHC16, PIGG, IMMP2L, MZT2A,
ACBD4, INTS5, POLE4, TMEM214, FUCA1, NUDT6, PARP9, ZNF668, PNPO, NECAB2, SLC35F6, MAPK1IP1L, CIMAP1A, ZNF784, ALG3, TNFRSF1A, SPACA9, LRMDA, FAM161B, NR1H2, G6PC1, PCA3, TUBA4A, PDGFRL, FLJ32255,
C4orf36, MMP28, ZNF584, MAEA, CLBA1, TRIP10, B9D2, NLRX1, DNAJB8, DTWD1, TBC1D2, IFIT1, ACTN1, ELF4, SUGT1P1, TMED1, NSDHL, NR2F6, RNF4, SLC22A14, PGM1, C22orf23, WDR24, TRIM21, CYP4F11,
CA9, BBLN, CFAP410, TRIM47, PRR19, CHAD, CACTIN, DHRS11, CALB1, DNAAF3, MIF4GD, SSR4P1, EPHA6, ZSCAN1, VTI1B, SERPINB8, KLHL36, NUBP2, ZC3H10, ZNF205, GJB3, PLEKHM2, TMEM187, IAH1, LGALS3BP,
GORASP2, COG4, LOC100506082, ZNF524, KRT10, RBMX2, LRRC59, RFX1, IL36R, TMEM143, NUDT2, GAS8-AS1, ANTKMT, SKIC2, L3HYPDH, LOC339593, LTF, TMUB2, HELZ2

Low expression (421):
MYG1, SOCS7, CCNL2, MTRR, SS18L1, PRR14L, CASP2, STK38L, ZFR, NEDD1, ST13, ZNF275, MDN1, PANK3, ICE1, RSRC2, ALKAL2, TARDBP, KRR1, WDR48, SNRNP35, CLASP2, NAA25, PHIP, SBNO1,
EWSR1, ZDHHC17, KRABD5, C6orf120, DOLPP1, MRPS33, SMARCA5, MRPS14, MAP3K2, NKTR, RBMXL1, CASP8AP2, METAP2, SNRNP48, PCNP, HMGB1, RBM12B, ORAI2, TMED2, RC3H1, TENT4A, NR2C1, MYSM1, RICTOR, ZNF292,
HMGXB4, SNORA72, DNM1L, KRAS, ERCC6L2, SENP6, ETNK1, MED13L, EEA1, MRPL42, LY6G5B, PITPNB, CCNL1, MBIP, MARCHF6, SNX4, TBPL1, RYBP, DET1, PPP1R12A, CPEB4, ADAM1A, ATPSCKMT, MIER3, DENR,
LRRC40, ZNF670, CLK1, ARMC8, NFYB, ARID4B, AKAP10, PAN3, INO80D, MIR3682, LRCH3, CAPN7, PTPN11, SUDS3, ZNF182, AMY2B, ATXN7, RB1, UQCC1, SRSF10, CCDC117, PPTC7, GPN3, FASTKD3, FBXW7,
CEP83, EBLN2, SACM1L, ZNF138, UPRT, CLTC-IT1, DOP1A, PUM2, MAP3K7, HNRNPK, PPIEL, CCNT2, HYCC2, NAPB, LUC7L3, BRAP, CLK4, USPL1, WBP4, AACSP1, SCYL2, PAFAH1B1, NUP43, GNA13, SELENOH,
CEACAM5, GTF3C3, PPP3CB, CGGBP1, HSD17B12, ZNF417, PSAT1, ZNF14, BCLAF1, ZNF669, LIN28B, CCN6, GOPC, SLC60A2, RBM39, RAB33B, OSBPL8, PPM1B, CYSTM1, NIPBL, PTBP2, RB1CC1, UBA3, HCFC2, TBR1,
ADNP, ZNF91, WASHC4, SELENOK, LARP4, ASAP1-IT1, CRNDE, ACTR2, VWA8, MALAT1, COG3, ATXN2, CCDC59, SPDYE1, CDK8, SPAST, ELF2, OTULIN, ADAMTS9-AS1, ZRANB2, B3GAT1-DT, ANKLE2, SHPRH, PNN, FNBP4,
ZDHHC8, THAP9, ARL8B, ABCE1, HNRNPU, SLC25A16, ZNF507, TUG1, PIKFYVE, ZNF654, MED13, LRCH1, MAPK8, RSKR, PRDM2, ARFIP1, SRSF1, TIA1, SLC2A12, MDM4, DCP2, GNL3, CROCCP3, FLJ35816, LOC100286925,
PIK3CA, CCAR1, RNF38, FAM76B, MTO1, PFDN4, MAPKAPK5, CDC42SE1, BTNL3, TTC33, RBM6, RNFT1, BRWD1, TUBB2A, CYCS, SETD5, DMTF1, APPL1, ZCCHC8, SAXO6, CD164, GPM6B, NGDN, LOC100130987, VTA1,
DENND6A, RNGTT, ELMOD2, NAA16, ZMYM5, PDS5B, RABEP1, RALGAPA1, GP2, VPS29, PRP4K, PSME4, CAND1, ARID1B, KMT5B, POLK, NRSN2, TRPM7, PPP1CC, FBXO33, NMD3, UTP14C, ZNF624, CCNC, NCBP3,
VPS13C, WTAP, SRSF11, HACE1, LINC00597, TTC19, SUCO, ZNF445, ZNF789, CRBN, LOC100131564, PSPC1, ZNF248, ATPAF1, EDARADD, KCTD10, ABR, RAB2B, ANKRD36BP2, CEP41, DCPH1, ASH1L, ANKDD1A, SYNCRIP, PURA,
CLCN3, RMP64, MKLN1, BDP1, APOBEC3B, NEK4, CEP44, DCP1A, MOS, C2CD5, HELZ, FLJ21369, N4BP2L2, RNF34, TOP2B, RBAK, PPP4R2, SETX, AHI1, ZUP1, ARGLU1, SIRT1, ZDHHC20, SENP7, ZNF780B,
UBE2N, POLN, RMND1, HDAC2, UBE2B, CCNJ, NEK3, TET3, NRIP2, CDC50A, NHLH1, STRN, STATH, ZNF518A, VPS36, CLUHP3, ZNF235, PPP6R3, PBRM1, SMIM8, LOC90834, PLEKHA8, MAP2K4, NSUN2, ZNF441,
PGGT1B, ZNF621, LEAP2, WSB1, ZNF638, ANKRD12, TMEM168, TMEM181, HNRNPH1, ADAMTSL1, PNISR, SPDL1, MANEA, C1orf52, OMD, ZBTB33, RNF6, MPHOSPH9, HOXA3, ZNF678, ATAD2B, SREK1, GTF2A1, MFN1, MAGED1,
IL12A, ZNF37BP, PPP2R3C, IFT88, LILRA4, ATP2B1, SRP54, FGD5-AS1, GXYLT1, MTERF2, DGCR11, RUFY2, HBS1L, PPIL4, KMT5A, ZNF513, DDX3X, BBS10, ZNF559, KAT2B, ZBTB34, OXTR, SUCLA2, SNRK, ANPEP,
LTV1, TRMT13, KBTBD6, MTMR3, TBK1, RNPC3, ZMAT3, APC, ZNF26, DNAJC27, OR7D2, RAB5A, CRLF3, CRK, HEY2, FRG1, ZNF780A, LUC7L, CEP43, DLD, SLC15A4, SEPTIN7P2, HINT3, ZNF175, USP45,
ZNF664, LIN7C, FBXO30, PRMT9, MTMR6, HECTD4, SCYL3, EAF1, MPHOSPH8, EPS15, ARL1, CPAP, KIF2A, FGFR1OP2, REV1, BTAF1, KBTBD2, SCN7A, CHD6, TTC14, ZNF286A

Set: T3M10
A immortal human cell line cell that has the characteristics: Lung large cell carcinoma producing CSF. Cell growth is slow. (Cell Line Ontology, CLO_0050071)
